regulation of centrosome duplication (GO:0010824)
Danio rerio, FishEnrichr library GO Biological Process 2018

Set type: genes annotated to a Gene Ontology biological process

Genes (11):
- ccnf (cyclin F)
- cep131 (centrosomal protein 131)
- cep76 (centrosomal protein 76)
- cetn2 (centrin 2)
- cetn4 (centrin 4)
- chordc1b (cysteine and histidine rich domain containing 1b)
- fbxw5 (F-box and WD repeat domain containing 5)
- npm1a (nucleophosmin 1a)
- npm1b (nucleophosmin 1b)
- spice1 (spindle and centriole associated protein 1)
- stil (STIL centriolar assembly protein)
